Set: TG(20:3(5Z,8Z,11Z)/14:1(9Z)/20:2n6)
Species: Homo sapiens
Database: Harmonizome dataset HMDB Metabolites of Enzymes
Link: http://www.hmdb.ca/metabolites/HMDB51000
Set type: metabolite
Association: protein-metabolite associations by manual literature curation
Measurement: association by literature curation

Genes (34):
APOA1, APOA4, APOA5, APOB, APOC3, APOE, CD36, CEL, CES1, CETP, CPT1A, CPT1B, CPT2, DGAT1, DGAT2, LIPA, LIPC, LIPE, LIPF, LIPG, LPL, MGLL, MOGAT1, MOGAT2, MOGAT3,
MTTP, P4HB, PLB1, PNLIP, PNLIPRP1, PNLIPRP2, PNPLA3, PNPLA4, SLC27A1
